Organism: Drosophila melanogaster
Source: Gene Ontology annotations
Aspect: biological process
Evidence codes: IEA electronic annotation

Genes annotated directly (1):
- CG31075 (uncharacterized protein): involved in, IEA

GO term: retinoic acid metabolic process
The chemical reactions and pathways involving retinoic acid, one of the three components that makes up vitamin A.
Identifier: GO:0042573
Synonyms: retinoic acid metabolism; vitamin A1 acid metabolic process; vitamin A1 acid metabolism
Parent terms: is a retinoid metabolic process; is a monocarboxylic acid metabolic process; is a hormone metabolic process
